Abnormal Uterus Morphology (MP:0001120)
Mus musculus, Enrichr library KOMP2 Mouse Phenotypes 2022

Set type: genes associated with a phenotype
Resource: https://www.mousephenotype.org/

Genes (162):
Fadd, Ufsp2, Chuk, Gnptab, Asb7, Tfap4, Nfam1, Ptprs, Phf19, Pdk2, Chmp2b, Gnpda1, Dip2c, Slc17a8, C2cd3, Hacd3, Sugp1, Cpt1c, Prdm8, Sparcl1, Slc29a3, Six1, Mctp1, Evc2, Pygo2,
Plcb4, Card11, Cand1, Cabcoco1, Niban1, Aadac, Dtnbp1, Tedc1, Bpifb1, Disp3, Krtap8-1, Fjx1, Hoxa4, Cops7a, Hirip3, Gpld1, Chst2, Notum, Acvr1b, Marchf3, Cd5, Spns3, Katnal2, Gng13, Sybu,
Rras2, Emx1, Mlc1, Bambi, Phka1, Gna15, Tdrp, Cst6, Paxx, Gjb4, Naa25, Cxcl12, Sra1, Nphp1, Il17ra, Ulk3, Ror1, Zc2hc1c, Erf, Prss57, Gls2, Prss21, Kiss1r, Ccl28, Naa10,
Pdik1l, Lingo2, Papolb, Satb2, Gdap1, Snx22, Btbd17, Rsad1, Wdr11, Adgb, Mfng, Pde11a, Cxcl17, Sox4, Man2b2, Calb1, Prss33, Slitrk2, Btbd7, Dnah6, Crlf2, Mark4, Rp9, Mllt6, Sgtb,
Btg1, Gpa33, Padi4, Dusp16, Fam185a, Krt72, Myo6, Vwa2, Naa38, Nnmt, Pole2, Coa5, Map3k8, Cldn18, Afdn, Nsmce1, Kbtbd11, Pgbd1, Tdo2, Cct5, Reln, Tulp4, Ptp4a1, Crisp2, Apom,
Rfx6, Ilrun, Antkmt, Ptpn14, Atp1a1, Rbm22, Zbtb48, Gkn1, Anxa1, Spata46, Ccbe1, Adnp2, Camkv, Ace2, Fgf20, Ctsk, Tlr4, Fcrla, Nhlh2, Shld1, Gp1bb, Podxl2, Fsd2, Phrf1, Ebna1bp2,
Colec10, Nme2, Dnase1, Phtf1, Prss35, Skida1, Pdxdc1, Otol1, Rasgrp3, Wnt11, Mettl14, Flt3
